Organism: Aspergillus nidulans FGSC A4
Source: Gene Ontology annotations
Aspect: cellular component
Evidence codes: IBA biological aspect of ancestor; IEA electronic annotation

Genes annotated directly (2):
- ANIA_03100 (KxDL motif-containing protein): part of, IBA
- ANIA_08723 (uncharacterized protein): part of, IBA; IEA

GO term: BLOC-1 complex
A protein complex required for the biogenesis of specialized organelles of the endosomal-lysosomal system, such as melanosomes and platelet dense granules. Many of the protein subunits are conserved between mouse and human; the mouse complex contains the Pallidin, Muted, Cappuccino, Dysbindin, Snapin, BLOS1, BLOS2, AND BLOS3 proteins.
Identifier: GO:0031083
Parent terms: is a BLOC complex
